DUSP12 (Homo sapiens): relations recorded in curated interaction databases

DUSP12 interacts with ACP1 (BioGRID) [PMID 27432908]; ACVR1 (HPRD) [PMID 15761153]; AGL (BioGRID) [PMID 35831314]; AK6 (BioGRID) [PMID 27432908]; AKR7A2 (BioGRID) [PMID 26344197]; ALDH6A1 (BioGRID) [PMID 27432908]; APP (BioGRID) [PMID 21832049]; APRT (BioGRID) [PMID 27432908]; ARF5 (BioGRID) [PMID 27432908]; BMPR1B (HPRD) [PMID 15761153]; CALCOCO2 (IntAct/BioGRID) [PMID 21516116, 25416956, 31515488]; CCNH (IntAct/BioGRID) [PMID 25416956, 31515488, 32296183]; CD6 (BioGRID) [PMID 33961781]; CEP126 (IntAct/BioGRID/HPRD) [PMID 16169070]; CFAP298 (BioGRID) [PMID 26344197]; CHCT1 (BioGRID) [PMID 27432908]; CIP2A (BioGRID) [PMID 28675297]; DCTN1 (BioGRID) [PMID 27432908]; DFFA (BioGRID) [PMID 27432908]; DUSP13A (BioGRID) [PMID 27432908]; DUSP13B (BioGRID) [PMID 27432908]; DUSP3 (BioGRID) [PMID 27432908]; DUSP4 (BioGRID) [PMID 27432908]; EIF2D (BioGRID) [PMID 27432908]; EIF5 (IntAct/BioGRID) [PMID 25416956, 32296183].
DUSP12 interacts with EIF5A (BioGRID) [PMID 27432908]; EIF6 (BioGRID) [PMID 34079125]; GPR151 (BioGRID) [PMID 33961781]; HDDC2 (BioGRID) [PMID 27432908]; HRAS (BioGRID) [PMID 27432908]; HSPB8 (IntAct/BioGRID) [PMID 25416956]; HSPD1 (BioGRID) [PMID 28675297]; LACRT (BioGRID) [PMID 27432908]; M6PR (IntAct/BioGRID) [PMID 32296183]; MAPK1 (BioGRID) [PMID 27432908, 28675297]; MBD6 (IntAct/BioGRID/HPRD) [PMID 16169070]; MBLAC2 (BioGRID) [PMID 27432908]; MOCS2 (BioGRID) [PMID 35831314]; NCK1 (BioGRID) [PMID 27432908]; NDUFA11 (BioGRID) [PMID 27432908]; NR1H2 (IntAct/BioGRID) [PMID 21900206]; PARK7 (BioGRID) [PMID 27432908]; PHYKPL (BioGRID) [PMID 35831314]; PPM1A (BioGRID) [PMID 27432908]; PPP2R3B (IntAct/BioGRID) [PMID 21516116, 25416956]; PSMD10 (BioGRID) [PMID 27432908]; PTN (IntAct/BioGRID/HPRD) [PMID 16169070]; PYHIN1 (BioGRID) [PMID 28077445]; QSOX2 (BioGRID) [PMID 28675297]; RAB28 (BioGRID) [PMID 27432908].
DUSP12 interacts with RABAC1 (IntAct/BioGRID/HPRD) [PMID 16189514, 25416956, 32296183]; RO60 (BioGRID) [PMID 27432908]; SBSN (BioGRID) [PMID 28675297]; SLC3A2 (BioGRID) [PMID 28675297]; SMAD1 (HPRD) [PMID 15761153]; SMURF1 (HPRD) [PMID 15761153]; SRC (BioGRID) [PMID 36370849]; TBCB (BioGRID) [PMID 27432908]; TGFBR1 (HPRD) [PMID 15761153]; TMEM11 (BioGRID) [PMID 27432908]; TMEM126A (BioGRID) [PMID 27432908]; TMEM208 (BioGRID) [PMID 33961781]; TPM4 (IntAct/BioGRID) [PMID 28330616]; TPT1 (BioGRID) [PMID 28846114]; TRIM67 (BioGRID) [PMID 36215168]; USO1 (IntAct/BioGRID) [PMID 25416956]; VPS4A (BioGRID) [PMID 27432908]; XYLB (BioGRID) [PMID 35831314].